Organism: Homo sapiens
Source: Enrichr library lncHUB lncRNA Co-Expression
Set type: genes whose expression correlates most with the named gene across public RNA-seq samples
Resource: https://amp.pharm.mssm.edu/lnchub/

Genes (100):
ADD1, ADGRB2, AP3B2, APBB3, APH1B, APLP1, ARHGEF9, ARMCX4, ATP6V0A1, ATP6V0E2, B3GAT1, B4GAT1, C21orf140, C2orf92, CAMK2B, CDS2, CELF6, CIRBP, CLCN6, CRTC1, DCAF8, DLG4, DMRTC1, DMRTC1B, DPP6,
FAM219B, FAM47E, GARNL3, GDI1, GNAO1, GPR162, GPRASP1, GRIK5, GRK4, HDHD2, ICA1L, IGIP, KCNQ2, KIF3A, KLHDC1, MADD, MAP6, MAPT, MAT2A, MORN4, MPP2, MTERF2, MXD4, NAP1L5, NICN1,
NISCH, NLRP1, NOVA2, NPIPA1, NPIPA9, NYAP1, OR4K15, P4HTM, PKD1, PLPPR2, PLXNB3, PPP1R3E, PRRT2, PTPRN2, PWWP3A, RAB39B, RASA4, REEP2, RGS11, RIC3, RNF112, RPS6KL1, RUFY3, RUNDC3A, SCN3B,
SGSM2, SLC22A17, SUGP2, SYNJ1, TCEAL3, TCEAL6, TERF2IP, TMEM145, TMEM175, TMEM63C, TRMT10B, TSPYL2, TSPYL4, TTBK1, TUB, UNC80, VAMP2, VN1R1, YPEL4, ZMAT1, ZNF25, ZNF491, ZNF540, ZNF862, ZSCAN30

Set: HTT-AS
